glycosyltransferase activity
Nakaseomyces glabratus CBS 138, Gene Ontology annotations

Catalysis of the transfer of a glycosyl group from one compound (donor) to another (acceptor).

Identifier: GO:0016757
Synonyms: transferase activity, transferring glycosyl groups; transglycosidase activity; transglycosylase activity
Parent terms: is a transferase activity
Child terms with annotated genes: UDP-glycosyltransferase activity (6); hexosyltransferase activity (37); pentosyltransferase activity (5)
Aspect: molecular function
Evidence codes: IEA electronic annotation

Genes annotated directly: enables, IEA (29):
- ALG2 (GDP-Man:Man(1)GlcNAc(2)-PP-dolichol alpha-1,3-mannosyltransferase)
- CAGL0A02574g
- CAGL0B02981g
- CAGL0B03014g
- CAGL0C03894g
- CAGL0C03916g
- CAGL0C03938g
- CAGL0C03960g
- CAGL0C03982g
- CAGL0C04004g
- CAGL0C04026g
- CAGL0C04048g
- CAGL0D01122g
- CAGL0F03597g
- CAGL0F07843g
- CAGL0G04279g
- CAGL0H02695g
- CAGL0H09240g
- CAGL0H09262g
- CAGL0I09922g
- CAGL0K05005g
- CAGL0K09548g
- CAGL0K12342g
- CAGL0L08096g
- CAGL0M02871g
- CAGL0M10769g
- MNN10 (alpha-1,6-mannosyltransferase)
- MNN11 (alpha-1,6-mannosyltransferase)
- MNN2 (alpha-1,2-mannosyltransferase MNN2)

Further genes annotated to more specific terms (41):
- ALG5 (dolichyl-phosphate beta-glucosyltransferase)
- ALG8 (dolichyl-P-Glc:Glc1Man(9)GlcNAc(2)-PP-dolichol alpha-1,3-glucosyltransferase)
- ANP1 (Anp1p)
- APT1 (adenine phosphoribosyltransferase APT1)
- BMT1 (BMT1)
- BMT2
- BMT3 (BMT3)
- BMT4 (BMT4)
- BMT5
- BMT6
- BMT7 (BMT7)
- CAGL0A00209g
- CAGL0A04587g
- CAGL0B02233g
- CAGL0B04565g
- CAGL0C01595g
- CAGL0C04235g
- CAGL0D06270g
- CAGL0F00759g
- CAGL0F04895g
- CAGL0J10494g
- CAGL0J10604g
- CAGL0K00979g
- CAGL0L07172g
- CAGL0L07216g
- CAGL0L12804g
- CAGL0M00220g
- CAGL0M00484g
- CAGL0M05489g
- CAGL0M06787g
- CAGL0M07381g
- CHS3 (chitin synthase CHS3)
- FKS3 (putative 1,3-beta-D-glucan synthase)
- GPI14 (glycosylphosphatidylinositol-alpha 1,4 mannosyltransferase I)
- HIS1 (ATP phosphoribosyltransferase)
- IPC1 (phosphatase PAP2 family protein)
- KRE2 (alpha-1,2-mannosyltransferase KRE2)
- KRE5 (Kre5p)
- OCH1 (initiation-specific alpha-1,6-mannosyltransferase)
- PBN1 (Pbn1p)
- PMT2 (dolichyl-phosphate-mannose-protein mannosyltransferase PMT2)
